Organism: Homo sapiens
Source: Enrichr library BioPlex 2017
Set type: proteins that physically interact with the named protein or belong to its complex
Resource: http://bioplex.hms.harvard.edu/

Genes (10):
ARMC6, C4BPB, FAM131B, GLMP, HLA-DPA1, IGHA2, JCHAIN, PDCD1, SUCLG2, VSIG4

Gene set: SLC25A15
